Organism: Homo sapiens
Source: BloodGen3 blood transcription modules
Method: co-expression across 16 blood transcriptome conditions

Genes (15):
- ATP6V1G2 (ATPase H+ transporting V1 subunit G2)
- ITGA6 (integrin subunit alpha 6)
- LINC00597 (long independently transcribed non-coding RNA 597)
- LOC646123
- LOC652637
- HS.146949
- NOL9 (nucleolar protein 9)
- PARVB (parvin beta)
- PDE7A (phosphodiesterase 7A)
- POM121 (POM121 transmembrane nucleoporin)
- PPFIBP1 (PPFIB scaffold protein 1)
- QKI (QKI, KH domain containing RNA binding)
- RPL32 (ribosomal protein L32)
- VAMP1 (vesicle associated membrane protein 1)
- ZMAT1 (zinc finger matrin-type 1)

Module: M16.110
Module aggregate: A16
